Organism: Gallus gallus
Source: Gene Ontology annotations
Aspect: molecular function
Evidence codes: IEA electronic annotation

Genes annotated directly (3):
- C1QTNF5 (C1q and TNF related 5): enables, IEA
- UCHL1 (ubiquitin C-terminal hydrolase L1): enables, IEA
- PCSK9 (proprotein convertase subtilisin/kexin type 9): enables, IEA

Further genes annotated to more specific terms (13):
- LYPD1 (LY6/PLAUR domain containing 1)
- LRPAP1 (LDL receptor related protein associated protein 1)
- WFIKKN1 (WAP, follistatin/kazal, immunoglobulin, kunitz and netrin domain containing 1)
- LOC100858629 (dickkopf-related protein 1-like)
- WFIKKN2 (WAP, follistatin/kazal, immunoglobulin, kunitz and netrin domain containing 2)
- DKK2
- LYPD6 (LY6/PLAUR domain containing 6)
- FST (follistatin)
- PTPRB (protein tyrosine phosphatase, receptor type B)
- LYPD2 (LY6/PLAUR domain containing 2)
- LOC101747868 (ly6/PLAUR domain-containing protein 2-like)
- ASIP (agouti signaling protein)
- DKK3

GO term: signaling receptor inhibitor activity
Binds to and modulates the activity of a signaling receptor.
Identifier: GO:0030547
Parent terms: is a signaling receptor regulator activity; is a molecular function inhibitor activity
Child terms with annotated genes: transmembrane receptor protein tyrosine kinase inhibitor activity (1); acetylcholine receptor inhibitor activity (4); receptor antagonist activity (8)
